Regulation of Bone Remodeling (GO:0046850)
Homo sapiens, Enrichr library GO Biological Process 2026

Set type: genes annotated to a Gene Ontology biological process
Resource: http://www.geneontology.org/

Genes (17):
- ARAP1 (ArfGAP with RhoGAP domain, ankyrin repeat and PH domain 1)
- BGLAP (bone gamma-carboxyglutamate protein)
- CSF1R (colony stimulating factor 1 receptor)
- DLK1 (delta like non-canonical Notch ligand 1)
- GREM1 (gremlin 1, DAN family BMP antagonist)
- ITGB3 (integrin subunit beta 3)
- LEP (leptin)
- LEPR (leptin receptor)
- MDK (midkine)
- NF1 (neurofibromin 1)
- S1PR1 (sphingosine-1-phosphate receptor 1)
- SFRP1 (secreted frizzled related protein 1)
- SIGLEC15 (sialic acid binding Ig like lectin 15)
- SLC4A2 (solute carrier family 4 member 2)
- SRC (SRC proto-oncogene, non-receptor tyrosine kinase)
- SUCO (SUN domain containing ossification factor)
- SYT7 (synaptotagmin 7)
